Organism: Rattus norvegicus
Source: Rat Genome Database disease ontology annotations
Evidence codes: IMP mutant phenotype

Genes annotated directly (3):
- Ighm: IMP PMID:21038471
- Ighm<em1Ang>: IMP PMID:21038471
- Ighm<em2Ang>: IMP PMID:21038471

Further genes annotated to more specific terms (78):
- Rhog (ras homolog family member G)
- Oas1a (2'-5' oligoadenylate synthetase 1A)
- Lrba (LPS responsive beige-like anchor protein)
- Il21 (interleukin 21)
- Pvt1 (Pvt1 oncogene)
- Il6st (interleukin 6 cytokine family signal transducer)
- Il6r (interleukin 6 receptor)
- Sec61a1 (SEC61 translocon subunit alpha 1)
- Cd19 (CD19 molecule)
- Blnk (B-cell linker)
- Stat6 (signal transducer and activator of transcription 6)
- Tnfrsf13b (TNF receptor superfamily member 13B)
- Cd79a (CD79a molecule)
- Hyou1 (hypoxia up-regulated 1)
- Ctla4 (cytotoxic T-lymphocyte-associated protein 4)
- Ifng (interferon gamma)
- Nfkb2 (nuclear factor kappa B subunit 2)
- Top2b (DNA topoisomerase II beta)
- Tnfrsf11a (TNF receptor superfamily member 11A)
- Stat3 (signal transducer and activator of transcription 3)
- Myo9a (myosin IXA)
- Igkc (Immunoglobulin kappa constant region)
- Fcgr2a (Fc gamma receptor 2A)
- Aicda (activation-induced cytidine deaminase)
- Ada (adenosine deaminase)
- Prkcd (protein kinase C, delta)
- Spi1 (Spi-1 proto-oncogene)
- Tert (telomerase reverse transcriptase)
- Lrrc8a (leucine rich repeat containing 8 VRAC subunit A)
- Ifih1 (interferon induced with helicase C domain 1)
- Slc39a7 (solute carrier family 39 member 7)
- Mbl2 (mannose binding lectin 2)
- Arhgef1 (Rho guanine nucleotide exchange factor 1)
- Sash3 (SAM and SH3 domain containing 3)
- Btk (Bruton tyrosine kinase)
- Card11 (caspase recruitment domain family, member 11)
- Il21r (interleukin 21 receptor)
- Icos (inducible T-cell co-stimulator)
- Sel1l (SEL1L adaptor subunit of SYVN1 ubiquitin ligase)
- Pecam1
- Cd81 (Cd81 molecule)
- Cd40 (CD40 molecule)
- Crb2
- RT1-Bb (RT1 class II, locus Bb)
- Cd40lg (CD40 ligand)
- Pik3ca (phosphatidylinositol-4,5-bisphosphate 3-kinase, catalytic subunit alpha)
- Ms4a1 (membrane spanning 4-domains A1)
- Jak3 (Janus kinase 3)
- Nbn (nibrin)
- Ung (uracil-DNA glycosylase)
- Flt3lg (Fms related receptor tyrosine kinase 3 ligand)
- Pik3r1 (phosphoinositide-3-kinase regulatory subunit 1)
- Coa8 (cytochrome c oxidase assembly factor 8)
- Zfp341 (zinc finger protein 341)
- Mvk (mevalonate kinase)
- Nfkb1 (nuclear factor kappa B subunit 1)
- Tyk2 (tyrosine kinase 2)
- Mid1 (midline 1)
- Fanci (FA complementation group I)
- Rag2 (recombination activating 2)
- Sh3kbp1 (SH3 domain-containing kinase-binding protein 1)
- Cr2 (complement C3d receptor 2)
- Cd79b (CD79b molecule)
- Clec16a (C-type lectin domain containing 16A)
- Ttc7a (tetratricopeptide repeat domain 7A)
- Acvrl1 (activin A receptor like type 1)
- Rag1 (recombination activating 1)
- Ikbkg (inhibitor of nuclear factor kappa B kinase regulatory subunit gamma)
- Ikzf1 (IKAROS family zinc finger 1)
- Tnfrsf13c (TNF receptor superfamily member 13C)
- Tcf3 (transcription factor 3)
- Tnfsf12 (TNF superfamily member 12)
- Dock8 (dedicator of cytokinesis 8)
- Ret (ret proto-oncogene)
- Irf2bp2 (interferon regulatory factor 2 binding protein 2)
- Ahi1 (Abelson helper integration site 1)
- Nfkbid (NFKB inhibitor delta)
- Dclre1c (DNA cross-link repair 1C)

Disease: B cell deficiency
A primary immunnodeficiency disease that is caused by a lack of infection-fighting antibody producing B cells (immunoglobulins) or B cells that are not functioning properly.
Identifier: DOID:2115
Synonyms: B cell (antibody) deficiencies; immunoglobulin heavy chain deficiency; immunoglobulin heavy chain deletion
Parent terms: is a primary immunodeficiency disease
Child terms with annotated genes: immunoglobulin alpha deficiency (9); immunodeficiency 125 (1); immunodeficiency 62 (2); immunodeficiency 61 (1); agammaglobulinemia (54); hyperimmunoglobulin syndrome (14); selective immunoglobulin deficiency disease (28); B-Cell Immunodeficiency, Distal Limb Anomalies, and Urogenital Malformations (2)
